Organism: Homo sapiens
Source: MSigDB 2026.2.Hs, Human Phenotype Ontology

Members (8):
CFAP20, ATOH7, FDXR, NMNAT1, GDF6, HMX1, EPG5, BBS2

Gene list: HP_ULTRA_LOW_VISION
Ultra-low vision. Best corrected visual acuity worse than 1.90 logMAR (roughly 20/1590). []
Exact source: HP:0032123
